# GP5d

Organism: Homo sapiens
Source: Enrichr library DepMap WG CRISPR Screens Sanger CellLines 2019
Set type: genes whose CRISPR knockout reduces the fitness of a cancer cell line
Resource: https://depmap.org/

Genes (182):
IFNA21, TIMMDC1, DPPA3, TFB2M, HUWE1, FAR2, SUPT4H1, ACVR2A, MRPL48, POLR1G, TRA2B, MRPL53, MAD2L1BP, ACIN1, SARS2, CENATAC, MRPL41, PRAMEF11, MRPL23, NXF2, LCE2B, FNTB, MRPL51, WBP1, BPTF,
ARID4B, MRPL43, GEMIN2, NUMA1, MT1B, ZRSR2, NAMPT, MRPL42, NDUFC2, ATP5F1B, VDAC2, TUBE1, PIK3CA, POLR1E, MRPL10, QRSL1, PFDN1, PCNT, VPS26A, METAP1, UBA5, PPIL1, RBM48, NDUFB7, MED19,
ASPM, WDR24, USP36, CDK2, FPGS, NDUFAF1, GML, OGDH, NDUFB2, SLC4A7, BAP1, YARS2, NDOR1, CTNNB1, XRCC3, IL9R, KRAS, RPS19BP1, NDUFA9, UQCRH, RBM28, PTP4A1, MRPL37, MARS2, FLII,
NDUFS2, AP1S2, TRMT10C, BMPR1A, PDCD5, COXFA4, CYCS, YWHAZ, OLA1, RMI1, PNISR, MRPL17, ATP5PB, TCEAL7, MCL1, CALM2, PNKP, TFAM, WDR74, GNAQ, USP7, DDX3X, HUS1, SKP2, RPL26L1,
UBE2G2, MRPS18C, SCGB1C1, TCERG1, ISCA1, KRTAP9-6, KRTAP5-8, NXT1, GSTA5, C1D, POLRMT, SSX1, MRPS25, UROD, NOP9, GABPB1, LCE5A, PFN1, DNAJA1, ALDOC, STX4, ZNF141, DLD, NSMCE4A, MRPS34,
DCLRE1B, TIMM23, AZI2, SSBP1, ISCA2, SNRNP48, BRD2, H3C15, PRCC, ZNF37A, SART1, NDUFA13, FAM25A, VCX2, YY1, UBE2S, CFL1, SNAP23, MRPS12, SASS6, MDM2, DHPS, ZNF705D, PELO, PDE12,
PDS5A, USP8, WFDC9, RARS2, SKAP2, MRPL50, MRPS35, MARCHF5, TTF1, CDCA5, WRN, APC, GAR1, ATP5PF, WDR46, TRIM49, NAIP, PTMA, ELOF1, TLK2, ZC3H13, CTAG1B, NDUFB10, CD46, DHX30,
PRKRA, POTEG, PFDN5, SLITRK2, ZCCHC7, LLPH, GAGE12H
